Organism: Mus musculus
Source: TransmiR v3, literature

Repressed microRNAs (1):
- mmu-mir-21: PMID 23416424

Transcription factor: Bcl6 (B cell leukemia/lymphoma 6)
